Organism: Homo sapiens
Source: Harmonizome dataset CTD Gene-Disease Associations
Set type: disease
Association: gene-disease associations by manual literature curation
Measurement: association by literature curation

Genes (304):
AVP CYP3A4 ABCB1 CASP3 CYP2D6 TNF CAT BCL2 GSTP1 IL6 CYP2C19 PRL SLC22A2 VEGFA FOS ABCC1 KCNH2 BAX TAGLN BDNF CYP2C9 HTR2C FABP1 NR3C1 ABCC2
EGR1 GDPD3 PARP1 DEPP1 INHBE MYC BCL2L1 SCD ASNS AKT1 CYP3A5 DRD2 JUN TP53 HMOX1 NUPR1 SLC2A3 PTGS2 ALDH1A1 POR DDIT3 GADD45A SOD2 SLC6A4 MAPK8
LSS IL1B FAS MAPK3 CYP1A2 NR0B2 CDKN1A MAPK1 CDKN1B ABCC4 CCL2 FNDC4 HTR2A CRH GSTM1 WIPI1 UGT1A1 PPP1R15A NFKB1 BAK1 POMC NPPA CASP9 EDN1 DUSP1
NR1I2 TAC1 NOS2 ST13 REN RELA HERPUD1 CASP8 SLC22A7 IFNG PHYH TGFB1 HSPA8 IL1A ABCC3 SERPINA3 F3 ASAH1 ERBB2 IL23A CASP7 BIRC5 HMGCS1 ABCG2 NFE2L2
IL4 GNAS PPARG EPHX1 MAPK14 TNFAIP3 SERPINE1 TEX261 HTR1A STAT3 ARC EPO THBS1 SOD1 HPN CXCL8 CDK5 MPO RRM2 BAD ICAM1 CCND3 GSK3B CTNNB1 CDKN2C
NPY GOT2 EIF4EBP1 XIAP UNG MDM2 ALB ID2 CXCL10 MSMO1 UGT2B17 VCAM1 CYP2A6 NFKBIA RB1 TNFRSF10B AQP2 GCLM SREBF2 TXNRD1 CDK2 CYP2C8 DHFR STBD1 IL2
CYP1A1 AP1S1 CCND1 GPX1 GABRA1 PLA2G4A CASP6 NGF IGF1 CD151 CDKN2A TUBB3 FASLG CYP2E1 TOP2A EIF4B GBP1 TIMP1 CFLAR VIM IRS1 ANGPTL4 FNBP1 FANCG DKK1
EDNRB HSPA1B TGFB2 MAP4K4 DRD1 MAOA CDA NR3C2 TRIM2 SRGN TH CDH1 KCNN2 NBN TRIB3 IGFBP1 LAMC1 PIGA CCNE1 UGT1A6 MANBA HMGB2 CYP2B6 ATF2 ACKR3
CITED2 GCLC CPSF6 IL7 CP CASP1 EFNA5 DCAF8 BUB3 ATF3 ABCB11 IL10 MBP EIF1AX TNFSF9 GEM SLC22A8 DNAJC5 DUSP10 CTSL ABCB4 DBH INS ALAS2 EGR2
IGFBP5 MED13L S100A9 GSTM2 PF4 CES2 ATF5 EOMES CASP2 GRIK2 CALR RGS2 TNFSF11 NOS3 EGFR STMN1 PLAT SULT1A1 GDF15 IL18 PPP3CA NES NREP PER1 PTK2
TLR4 APOE ACHE TYMP GJA1 CLU UGT2A1 GADD45B NPPB FANCC BCL2L11 BIRC2 SARS1 SREBF1 CEBPB GAL ABCC6 WEE1 ANXA4 CCNB2 SLC12A1 RAD50 ODC1 SLC12A3 PRKCI
TANK GPX3 AKT2 UBA52 PLCG1 KCNA5 TNFSF10 HSPA1A SERPINI1 HSPB1 PPP1R1B GLS2 ATP5F1D SESN2 SAT1 VGF MARCKS TCF7L2 PCNA MAPK9 MGMT ATF4 TGFBR3 TFAP2A DNAJA1
VLDLR CD44 MAP3K7 CDK7

Gene list: Inappropriate ADH Syndrome
Link: http://ctdbase.org/detail.go?type=disease&acc=MESH:D007177
